# decreased size of the myotome

Organism: Xenopus laevis
Source: Xenbase phenotype annotations

An abnormal reduction in the size of the myotome.

Genes whose perturbation gives this phenotype (2):
- lbx1.L (ladybird homeobox 1 L homeolog): morpholino injection PMID:16339190
- lbx1.S (ladybird homeobox 1 S homeolog): morpholino injection PMID:16339190

Identifier: XPO:0103354
Synonyms: abnormally small myotome
